Cell type: root, root
Species: Oryza sativa
Database: Plant Cell Marker DataBase
Plant Ontology: PO:0009005
Tissue: root

Markers, bulk rna-seq evidence (188):
gp1, LOC107276860, LOC112936027, LOC112936039, LOC136355269, LOC4324013, LOC4324329, LOC4324555, LOC4324728, LOC4324803, LOC4324825, LOC4324959, LOC4325127, LOC4325264, LOC4325529, LOC4325841, LOC4325984, LOC4326229, LOC4326499, LOC4326500, LOC4326501, LOC4326520, LOC4326529, LOC4327217, LOC4327789,
LOC4328053, LOC4328743, LOC4329797, LOC4329943, LOC4330226, LOC4330341, LOC4330974, LOC4331103, LOC4331301, LOC4331328, LOC4331666, LOC4331883, LOC4332423, LOC4332910, LOC4332922, LOC4332923, LOC4332926, LOC4333555, LOC4333818, LOC4333819, LOC4334012, LOC4334817, LOC4334981, LOC4335334, LOC4335427,
LOC4335515, LOC4335724, LOC4335774, LOC4335846, LOC4336065, LOC4336424, LOC4336566, LOC4336602, LOC4336614, LOC4336818, LOC4337274, LOC4337312, LOC4337453, LOC4337483, LOC4337609, LOC4337726, LOC4337727, LOC4338105, LOC4338211, LOC4338278, LOC4338296, LOC4338538, LOC4339856, LOC4340338, LOC4340374,
LOC4340403, LOC4340758, LOC4340797, LOC4340801, LOC4341168, LOC4341261, LOC4341933, LOC4342107, LOC4342187, LOC4342189, LOC4342310, LOC4342311, LOC4342314, LOC4342315, LOC4342318, LOC4342377, LOC4342378, LOC4342380, LOC4342633, LOC4343026, LOC4343027, LOC4343313, LOC4343452, LOC4343453, LOC4343847,
LOC4343992, LOC4344046, LOC4344094, LOC4344277, LOC4344619, LOC4345095, LOC4345306, LOC4345774, LOC4345832, LOC4346054, LOC4346665, LOC4346827, LOC4346988, LOC4346993, LOC4347027, LOC4347208, LOC4347335, LOC4347747, LOC4347963, LOC4348237, LOC4348240, LOC4348374, LOC4348721, LOC4348773, LOC4348777,
LOC4348779, LOC4348782, LOC4348831, LOC4349113, LOC4349324, LOC4349348, LOC4349721, LOC4350217, LOC4350344, LOC4350345, LOC4350388, LOC4350740, LOC4350831, LOC4350895, LOC4351195, LOC4351917, LOC4352117, LOC4352168, LOC4352255, LOC4352468, LOC4352561, LOC9266177, LOC9266186, LOC9266868, LOC9267850,
LOC9267869, LOC9267881, LOC9268587, LOC9269416, LOC9270308, LOC9270381, LOC9270523, LOC9270535, LOC9271055, LOC9271137, LOC9271274, LOC9271479, LOC9271825, NSHB4, Os01g0217200, Os02g0280300, Os02g0583700, Os02g0585700, Os02g0586000, Os03g0801200, Os05g0561400, Os06g0211100, Os06g0512700, Os09g0565100, Os10g0334500,
Os10g0335000, Os10g0451900, Os10g0452100, Os10g0452400, Os10g0452900, Os10g0453200, Os10g0454500, Os10g0454700, Os10g0455000, Os10g0455100, OsGELP50, OsRSP3, OsUCL34
